# IGSF8

Organism: Homo sapiens
Source: Harmonizome dataset Pathway Commons Protein-Protein Interactions
Set type: interacting protein
Association: protein-protein associations from low-throughput or high-throughput protein-protein interaction data
Measurement: association by data aggregation

immunoglobulin superfamily, member 8. This gene encodes a member the EWI subfamily of the immunoglobulin protein superfamily. Members of this family contain a single transmembrane domain, an EWI (Glu-Trp-Ile)-motif and a variable number of immunoglobulin domains. This protein interacts with the tetraspanins CD81 and CD9 and may regulate their role in certain cellular functions including cell migration and viral infection. The encoded protein may also function as a tumor suppressor by inhibiting the proliferation of certain cancers. Alternate splicing results in multiple transcript variants that encode the same protein. [provided by RefSeq, Sep 2011] (NCBI Entrez Gene Database, 93185)

Genes (181):
PDIA6, LSM3, EIF3H, UBC, RPS16, RPL22, H2BC12, DDX17, RPS8, CAPRIN1, SYNCRIP, H3-3A, DDX5, EIF3A, RPL35, TUBA4A, RPS14, CSNK2A1, RPL13, XRCC5, DDX3Y, HNRNPD, H2BC5, RPL8, EIF3G,
RPLP2, PKM, TUBB, TUBB6, TFRC, EIF3C, CFL2, HLA-DRB1, RPL30, CCT4, TUBB4A, FTL, ALYREF, SRSF3, FLNA, SLC3A2, H3-4, RPL26, RBBP4, TUBA1B, FAU, EIF3B, PURA, MME, ANXA6,
H1-3, H2BC11, SNRPD1, CD82, RPS9, FBXO6, HNF4A, ACTN1, RPL13A, EIF3E, CD63, H2BC17, H2BC3, H2BC7, RPS6, RPS23, RPL11, SART3, IGLL1, HNRNPM, RPS2, EIF3F, IBTK, HNRNPA2B1, PDCD4,
SRP14, H2BC15, XRCC6, NUCLEOLIN, RPS19, FTH1, RPS13, RPL7A, SF3B3, HNRNPA3, RPL18, RPL26L1, YBX1, CD9, RPL36, EEF1G, H1-1, SNRPD3, CFL1, PABPC1, YBX2, TCOF1, H2BC9, SLC44A1, RPS3A,
AKT1, RPS15, ITGB1, TSPAN9, FLNC, RPL31, ACTN2, H3C15, SNRPA1, VPS35, RPL24, HLA-A, DDX3X, CD19, GALK1, ADAM10, RPS4X, TSPAN14, HNRNPK, HNRNPU, ANP32B, H1-4, H2BC18, YBX3, SRSF8,
RPS25, EIF3K, DAAM1, RPS28, IFI16, PCBP2, MSN, H2BC13, TUBA1A, RPL6, A2M, RPS3, ILF2, H2BC1, NPM1, RPL4, EEF1D, SNRPB, CD81, TUBA8, CCT3, EEF1B2, RPL23A, MCM5, MYH3,
EIF3L, RPL5, SERPINB9, RPS4Y1, RPL27A, EEF1A2, PRPF8, H3C2, H1-2, RPL19, RPLP0, SUPT16H, EIF3CL, DHX15, RPL27, RPL35A, SET, RPS18, ILF3, RPL17, HNRNPH1, PTGFRN, ITGA6, TUBE1, RPL12,
HNRNPA1, ACTN4, ELP1, H2BC14, EIF3I, MCAM

Link: http://www.ncbi.nlm.nih.gov/gene/93185
